Organism: Homo sapiens
Source: Harmonizome dataset GO Biological Process Annotations 2025
Set type: biological process
Association: gene-biological process associations from curated gene annotations
Measurement: association by literature curation

Genes (26):
ACVR1B, ACVR2A, ACVR2B, AMH, AMHR2, BMPR2, CITED1, ECSIT, FOS, HIPK2, JUN, MAGI2, PIAS2, RBPMS, RUNX2, SMAD1, SMAD2, SMAD3, SMAD4, SMAD5, SMAD6, SMAD7, SMAD9, WWTR1, ZMIZ1,
ZMIZ2

Gene set: cell surface receptor protein serine/threonine kinase signaling pathway
Link: http://amigo.geneontology.org/amigo/term/GO:0007178
